Organism: Candida tropicalis MYA-3404
Source: Gene Ontology annotations
Aspect: molecular function
Evidence codes: IEA electronic annotation

Genes annotated directly (1):
- ENO1 (phosphopyruvate hydratase): enables, IEA

GO term: protein-glutamine gamma-glutamyltransferase activity
Catalysis of the reaction: L-glutaminyl-[protein] + L-lysyl-[protein] = [protein]-L-lysyl-N(6)-5-L-glutamyl-[protein] + NH4+. This reaction is the formation of the N6-(L-isoglutamyl)-L-lysine isopeptide, resulting in cross-linking polypeptide chains; the gamma-carboxamide groups of peptidyl-glutamine residues act as acyl donors, and the 6-amino-groups of peptidyl-lysine residues act as acceptors, to give intra- and intermolecular N6-(5-glutamyl)lysine cross-links.
Identifier: GO:0003810
Synonyms: fibrinoligase activity; TGase activity; transglutaminase activity
Parent terms: is a aminoacyltransferase activity; is a catalytic activity, acting on a protein
